Organism: Arabidopsis thaliana
Source: Plant Cistrome DAP-seq (O'Malley et al. 2016) (part 3 of 3)
Assay: DAP-seq on native, methylated leaf genomic DNA
Peaks: 19106
Target rule: peak summit from 1,000 bp upstream to 200 bp downstream of the gene start

Genes with a peak near their start, continued:
AT5G45350, AT5G45440, AT5G45470, AT5G45475, AT5G45480, AT5G45490, AT5G45500, AT5G45580, AT5G45630, AT5G45720, AT5G45745, AT5G45780, AT5G45840, AT5G45850, AT5G45910, AT5G45920, AT5G45960, AT5G46040, AT5G46130, AT5G46160, AT5G46220, AT5G46260, AT5G46270, AT5G46295, AT5G46310,
AT5G46380, AT5G46390, AT5G46710, AT5G46770, AT5G46820, AT5G46840, AT5G46850, AT5G46871, AT5G46877, AT5G46910, AT5G46950, AT5G46960, AT5G46990, AT5G47060, AT5G47130, AT5G47170, AT5G47180, AT5G47250, AT5G47260, AT5G47330, AT5G47350, AT5G47390, AT5G47400, AT5G47440, AT5G47460,
AT5G47620, AT5G47830, AT5G48130, AT5G48175, AT5G48290, AT5G48310, AT5G48385, AT5G48460, AT5G48500, AT5G48550, AT5G48605, AT5G48655, AT5G48657, AT5G48660, AT5G48680, AT5G48750, AT5G48960, AT5G48970, AT5G48980, AT5G49120, AT5G49370, AT5G49470, AT5G49600, AT5G49640, AT5G49690,
AT5G49750, AT5G49850, AT5G49900, AT5G50010, AT5G50011, AT5G50012, AT5G50115, AT5G50150, AT5G50180, AT5G50220, AT5G50270, AT5G50335, AT5G50361, AT5G50450, AT5G50760, AT5G50780, AT5G50840, AT5G50860, AT5G50910, AT5G51000, AT5G51010, AT5G51080, AT5G51190, AT5G51220, AT5G51300,
AT5G51360, AT5G51390, AT5G51470, AT5G51560, AT5G51630, AT5G51650, AT5G51800, AT5G51970, AT5G52270, AT5G52355, AT5G52390, AT5G52550, AT5G52552, AT5G52580, AT5G52610, AT5G52680, AT5G52730, AT5G52740, AT5G52750, AT5G52840, AT5G52890, AT5G52940, AT5G52950, AT5G52960, AT5G52965,
AT5G52990, AT5G53020, AT5G53220, AT5G53230, AT5G53240, AT5G53270, AT5G53320, AT5G53330, AT5G53410, AT5G53420, AT5G53570, AT5G53610, AT5G53620, AT5G53710, AT5G53720, AT5G53730, AT5G53740, AT5G53780, AT5G53790, AT5G53800, AT5G53850, AT5G53880, AT5G53920, AT5G53930, AT5G53960,
AT5G54040, AT5G54067, AT5G54150, AT5G54200, AT5G54220, AT5G54240, AT5G54460, AT5G54480, AT5G54530, AT5G54531, AT5G54569, AT5G54580, AT5G54620, AT5G54630, AT5G54660, AT5G54780, AT5G54820, AT5G54910, AT5G55050, AT5G55135, AT5G55340, AT5G55370, AT5G55400, AT5G55410, AT5G55550,
AT5G55660, AT5G55770, AT5G55780, AT5G55856, AT5G55860, AT5G55950, AT5G55970, AT5G56050, AT5G56070, AT5G56075, AT5G56160, AT5G56310, AT5G56325, AT5G56365, AT5G56369, AT5G56370, AT5G56420, AT5G56430, AT5G56452, AT5G56530, AT5G56560, AT5G56670, AT5G56790, AT5G56880, AT5G56940,
AT5G56990, AT5G57010, AT5G57123, AT5G57130, AT5G57150, AT5G57210, AT5G57290, AT5G57300, AT5G57410, AT5G57480, AT5G57570, AT5G57730, AT5G57820, AT5G57960, AT5G57970, AT5G58370, AT5G58540, AT5G58660, AT5G58800, AT5G58880, AT5G58900, AT5G58950, AT5G59000, AT5G59020, AT5G59110,
AT5G59210, AT5G59330, AT5G59490, AT5G59500, AT5G59680, AT5G59760, AT5G59840, AT5G59850, AT5G59860, AT5G59930, AT5G59940, AT5G59990, AT5G60090, AT5G60190, AT5G60330, AT5G60370, AT5G60380, AT5G60430, AT5G60530, AT5G60548, AT5G60610, AT5G60615, AT5G60710, AT5G60940, AT5G60945,
AT5G60990, AT5G61040, AT5G61120, AT5G61140, AT5G61170, AT5G61190, AT5G61200, AT5G61260, AT5G61290, AT5G61345, AT5G61360, AT5G61390, AT5G61400, AT5G61450, AT5G61620, AT5G61670, AT5G61710, AT5G61880, AT5G61940, AT5G62030, AT5G62110, AT5G62130, AT5G62150, AT5G62210, AT5G62240,
AT5G62260, AT5G62510, AT5G62560, AT5G62570, AT5G62576, AT5G62620, AT5G62627, AT5G62720, AT5G62730, AT5G62750, AT5G62780, AT5G62900, AT5G63060, AT5G63063, AT5G63065, AT5G63168, AT5G63190, AT5G63240, AT5G63260, AT5G63350, AT5G63460, AT5G63490, AT5G63620, AT5G63700, AT5G64180,
AT5G64250, AT5G64341, AT5G64342, AT5G64343, AT5G64640, AT5G65000, AT5G65005, AT5G65015, AT5G65166, AT5G65170, AT5G65300, AT5G65360, AT5G65370, AT5G65480, AT5G65495, AT5G65520, AT5G65575, AT5G65600, AT5G65610, AT5G65685, AT5G65920, AT5G65950, AT5G66310, AT5G66390, AT5G66440,
AT5G66490, AT5G66530, AT5G66550, AT5G66580, AT5G66607, AT5G66650, AT5G66780, AT5G66800, AT5G66810, AT5G66950, AT5G66985, AT5G67020, AT5G67040, AT5G67090, AT5G67140, AT5G67170, AT5G67350, AT5G67488, AT5G67540, AT5G67610, ATA1, ATB' ALPHA, ATB' DELTA, ATB' GAMMA, ATBET12,
ATBETAFRUCT4, ATBRXL2, ATCAD4, ATCES1, ATCHX1, ATCHX8, ATCRT1, ATCSLA15, ATE1, ATE2F2, ATFP8, ATG10, ATG12A, ATG2, ATG8B, ATG8E, ATGA2OX3, ATGLR1.2, ATH1, ATH9, ATHB-15, ATHB13, AtHB23, ATI1, ATIM,
ATJ6, ATK1, ATK2, ATL2, ATL3, ATL43, ATL4H, ATL5, ATM, ATMAK3, ATMAP4K ALPHA1, ATMDAR2, ATMPK8, ATOBGM, ATP-PRT1, ATP-PRT2, ATPMEPCRD, AtPOT1b, ATPUP13, ATRX, ATS2, AtS40-3, ATSAC1, ATSIK, ATSK12,
ATSPO11-1, ATSPS4F, ATSTE14B, ATSYTF, ATXR2, ATXR6, ATZW10, AVP1, AXR1, AXR3, B ALPHA, B160, BAM2, BAM3, BAP1, BAS1, BASS2, BAT1, BB, BBC1, BBX10, BBX13, BBX15, BBX19, BBX21,
BBX26, BBX27, BBX29, BBX30, BBX9, BCA3, BCA6, BCAT-2, BCAT7, BCP1, BDG1, BEE1, BEL1, BEN1, BETA-OHASE 2, BG1, BGAL1, BGAL11, BGAL12, BGAL15, BGAL2, BGAL5, BGL2, BGLU15, BGLU18,
BGLU24, BGLU25, BGLU27, BGLU31, BGLU40, BGLU41, BGLU5, bHLH121, bHLH34, BI1, BIG, BIM1, BLH5, BLI, BLT, BME3, BON1, BOP2, BOR1, BOR5, BPC3, BPM2, BPM4, BPS2, BR6OX2,
BRCC36A, BRCC36B, BRG1, BRG2, BRL1, BRL2, BRM, BRXL1, BRXL4, BSK1, BSK4, BSK7, BSK9, BSL3, BSM, BSMT1, BST1, BT2, BT4, BTR1L, BTS, BUB3.1, BUB3.2, BUBR1, BUD2,
BXL1, BZIP27, bZIP43, BZIP60, bZIP68, bZIP7, bZIP70, BZIP9, BZO2H1, c-NAD-MDH2, c-NAD-MDH3, C4H, CA2, CAB3, CAC3, CAD9, CAF1, CAF1a, CALS5, CAM3, CAM5, CAM6, CAN, Cand1, Cand7,
CAO, CARB, CASP1, CASP5, CAT8, CAX4, CAX5, CAX7, CB5-E, CB5LP, CBF4, CBL, CBL3, CBL8, CBL9, CBP60G, CBR, CCH, CCOAMT, CCP2, CCR1, CCR3, CCT1, CDC20.5, CDC27a,
CDC48C, CDC6, CDF3, CDI, CDKD1;3, CDL1, CDPK2, CDPK9, CDS4, CDT1, CDT1B, CEF, CEN2, CENP-C, CEP3, CER1, CER3, CESA1, CEST, CEV1, CGA1, CHIL, CHIP, CHR17, CHR8,
CHX16, CHX18, CHX19, CHX20, CHX26, CHX27, CHY1, CIA2, CID12, CID6, CID8, CIP1, CIPK18, CIPK19, CIPK26, CIPK4, CIPK5, CIPK7, CIPK8, CKI1, ckl10, ckl12, CKL2, ckl4, ckl5,
ckl8, CKX1, CKX6, CLC-A, CLC-F, CLC2, CLE10, CLE14, CLE18, CLE20, CLE25, CLE4, CLE41, CLE44, CLE5, CLE8, CLPB4, CLPP5, CML30, CML38, CML41, CML43, CMPG2, CMT2, CNGC1,
CNGC18, CNGC3, CNGC8, COB, COBL1, COBL10, COBL8, COI1, COL2, COL9, COP1, COPT1, COPT2, COR15A, COR27, COV1, CP1, CP29, CPD, cpHsc70-2, CPK14, CPK16, CPK17, CPK21, CPK22,
CPK27, CPK4, CPL1, CPL3, CPL4, CPL5, CPN60B, Cpn60beta2, CPR1, CPSF100, CPSF160, CPSF30, CPSUFE, CPUORF7, CRC, CRCK2, CRF1, CRF10, CRF12, CRF2, CRF3, CRF5, CRF9, CRK12, CRK13,
CRK14, CRK2, CRK20, CRK21, CRK22, CRK29, CRK33, CRK36, CRK39, CRK40, CRK7, CRL, CRL1, CRP4, CRR2, CRY1, CS26, CSA1, CSD2, CSLA01, CSLA02, CSLA11, CSLB01, CSLB06, CSLC04,
CSLC12, CSLD3, CSLG3, CSN6A, CSN6B, CSP3, CST, CSTF64, CSY1, CUC1, CUE1, CUL3B, CWINV2, cwINV4, CXE16, CXE17, CXE20, CYCA1;1, CYCB1;5, CYCB2;2, CYCB2;3, CYCD1;1, CYCD3;2, CYCD4;2, CYCP1;1,
CYCP2;1, CYCP4;2, CYP705A20, CYP705A27, CYP705A32, CYP706A2, CYP706A7, CYP712A2, CYP714A1, CYP71A15, CYP71A20, CYP71A24, CYP71B11, CYP71B26, CYP71B28, CYP71B4, CYP71B7, CYP71B9, CYP72A14, CYP72A15, CYP72A9, CYP72C1, CYP76C1, CYP76C2, CYP76C6,
CYP78A7, CYP79A2, CYP81D3, CYP81D5, CYP81F2, CYP81F4, CYP81H1, CYP81K2, CYP82G1, CYP86A1, CYP86A4, CYP86C3, CYP88A3, CYP89A2, CYP91A2, CYP94B1, CYP94B2, CYP96A1, CYP96A10, CYP96A11, CYP96A13, CYP96A3, CYP96A8, CYP96A9, CYP97B3,
CYP98A9, CYSD2, CYTC-2, CZF1, D-CDES, D6PK, D6PKL1, DA1, DAF1, DAR3, DAR5, DAR7, DAU2, DAW1, DAZ3, DBP1, DCP1, DCP2, DCP5, ddf2, DEAR3, DEG11, DEG13, DELTA-OAT, DELTA-VPE,
DER1, DGK3, DGK6, DGL, DHDPS2, DHNAT1, DHS, DIM1A, DIM1B, DIN10, DIN9, DiT2.2, DJ1C, DME, DMP1, DMR6, DND1, DOF4.3, DOF6, DOG1, DOGT1, DOT5, DOX1, DPA, DPA4,
DPL1, DREB19, DREB26, DREB2C, DRT111, DTA4, DTX1, DTX35, DUF 10, DUF4, DUF9, DWA2, DXPS3, DXR, E2F3, EC1.2, ECA2, ECA4, ECI1, ECP63, ECT1, ECT2, ECT3, ECT4, ECT8,
EDA2, EDA21, EDA24, EDA31, EDA32, EDA34, EDA36, EDD1, EDM2, EDR1, EDS16, EDS5, eEF-1Bb1, EFR, EGY1, EHD2, EIF4A1, eIF4E3, eIFiso4G2, EIL1, EIL2, EIN2, ELC-Like, ELF4-L3, ELF4-L4,
ELF5A-1, ELIP2, ELO1, ELP, ELP6, EMB1030, emb1381, emb1417, emb1441, EMB1444, emb1507, emb1579, EMB1674, EMB1691, emb1692, EMB1789, EMB1865, EMB2016, EMB2083, emb2204, EMB2217, EMB2219, EMB2296, emb2394, EMB269,
emb2735, emb2737, emb2738, EMB2743, EMB2754, EMB2759, EMB3113, EMB3114, EMB3120, EMB3131, EMB3135, EMF2, EML2, EML4, ENDO2, ENDO4, ENGase85B, ENODL12, ENODL16, ENODL21, ENODL22, ENODL4, ENODL8, ENT4, ENT6,
EOL2, EPS1, ERCC1, ERD1, ERD14, ERD15, ERD5, ERD7, ERF11, ERF13, ERF8, ERMO2, ERO1, Erv1, ESB1, ESE3, ESL1, ESR1, ETFQO, ETP1, ETR1, EXL5, EXL6, EXLA1, EXO,
EXO70C1, EXO70C2, EXO70D1, EXO70D2, EXO70E1, EXO70E2, EXO70G1, EXO70G2, EXO70H3, EXPA10, EXPA14, EXPA16, EXPA18, EXPA23, EXPA6, EXPA7, EXPA8, EXPA9, EXPB1, EXPB2, EXPB6, EXT12, EXT3, FAB1, FAD2,
FAD3, FAD8, FAH1, FANCM, FAR1, FAR4, FAR6, FASS, FATB, FBD1, FBH1, FBL17, FBP7, FBS1, FBS3, FBX2, FC2, FD3, Fes1A, FEY, FH, FH3, Fh5, FH6, FH8,
FHIT, FHY3, FIB4, FIE, FIP1, FIP2, FKBP13, FLA10, FLA13, FLA14, FLA15, FLA3, FLA5, FLA7, FLA8, FLK, FLP, FLP1, FMO, FNR2, FOLB3, FP6, FRB1, FRD3, FRI,
FRK1, FRO1, FRO8, FRS1, FRS7, FSD1, FTA, FTSH1, FUC95A, FUR1, FUT11, FUT5, FUT6, FYPP1, FZF, G-TMT, G18E, G3Pp2, G6PD1, G6PD6, GA2OX2, GA2OX4, GAD2, GALS1, GALS2,
GALT1, GAMMA-TIP, GAMT1, GAPC2, GAPCP-1, GASA3, GASA4, GATA13, GATA14, GATA15, GATA16, GATA20, GATA26, GATA27, GATL10, GATL2, GATL5, GATL7, GAUT10, GAUT13, GAUT14, GB2, GBF6, GC5, GC6,
GCN2, GCP2, GCR1, GCT, GDCH, GDH3, GDI1, GDI2, GDPD2, GDU1, GDU3, GDU6, GEK1, GER1, GGPS1, GGPS2, GGPS6, GH3.1, GH9A4, GH9B1, GH9B18, GH9C2, GID1A, GID1C, GIL1,
GILP, GIS, GK-1, GL3, GLA1, GLB1, GLDP1, GLIP1, GLIP3, GLK2, GLN1.3, GLOX1, GLR2, GLR2.3, GLR2.7, GLR3.4, GLTP3, GLX2-1, GLYI4, GMII, GN, GOA, GONST3, GONST5, GORK,
GOS12, GOX2, GP ALPHA 1, GPAT1, GPAT3, GPAT5, GPAT9, GPDHp, GPT, GPT2, GPX1, GPX2, GPX6, GRF10, GRF12, GRF2, GRF6, GRF8, GRF9, GRIK2, GRL, GRP-3, GRP23, GRP2B, GS2,
GSA2, GSK1, GSL05, GSO1, GSO2, GSTF12, GSTF2, GSTF5, GSTF6, GSTL1, GSTL2, GSTU15, GSTU24, GSTU26, GSTU27, GSTU7, GSTZ1, GT13, GT72B1, GTA2, GTE7, GTG1, GTR2, GUN4, GUS3,
GUT15, GUT2, HA3, HA8, HA9, HAI2, HAT2, HAT22, HB-1, HB-2, HB-7, HB-8, HB18, HB21, HB22, HB24, HB25, HB30, HB4, HB53, HBI1, HBP5, HCD1, HCEF1, HCF107,
HCF152, HCF164, HDA15, HDG11, HDG4, HDR, HDS, HEI10, HEMA1, HEMA3, HEMD, HERK2, HEXO3, HHP1, HHP4, HIPP27, HIRA, HIS1-3, HKT1, HMG2, HMGA, HMGB1, HMGB3, HON4, HPL1,
HPR3, HPT1, HRB1, HRS1, HSC70-1, HSD6, HSFA1E, HSFA6A, HSFA6B, HSFA8, HSFB4, HSI2, HSP101, HSP60-2, HSP70, Hsp70-15, Hsp70-2, HSP81-2, HSP90.1, HSPRO2, HTA11, HTA2, HTB2, HTR11, HUB1,
HVA22C, HVA22H, HVT1, HWI1, HWS, HXK2, HY2, HYD1, IAA1, IAA14, IAA28, IAA29, IAA30, IAA6, IAA7, IAA8, IAGLU, IAR4, IBR10, IBR3, ICE1, ICK3, ICU2, IDA, IDD12,
IDD16, IDD2, IDD5, IDH1, IDL1, IDL3, IGMT1, IGMT4, IGPD, IKU1, ILA, ILP1, IM, IMB1, IMPA-4, IMPA-6, IMS2, INDH, ING1, ING2, INT2, IP5PII, IPK2BETA, IPP1, IPP2,
IPT4, IPT5, IPT7, iqd15, IQD18, iqd2, IQD25, IQD27, IQD28, IQD3, IQD30, Iqd4, IQD5, IRE1-1, IREG2, IRT1, IRX1, J3, J8, JAL23, JAZ11, JAZ5, KAN2, KAN3, KAPP,
KASI, KCO1, KCO6, KCR2, KCS1, KCS11, KCS13, KCS16, KCS20, KCS21, KCS3, KCS9, KEA2, Kin3, KIPK, KLCR2, KMS1, KNAT2, KNAT3, KNAT4, KNAT5, KOR2, KP1, KT5, KUP9,
La1, LAC14, LAC17, LAC2, LAC3, LAC7, LACS3, LACS9, LAF1, LAP6, LARP1c, LATE, LAX3, LBD1, LBD10, LBD14, LBD18, LBD2, LBD21, LBD27, LBD35, LBD39, LBD40, LBD5, LBD7,
LBD9, LBO1, LCBK2, LCR11, LCR12, LCR18, LCR19, LCR2, LCR23, LCR25, LCR27, LCR3, LCR32, LCR40, LCR41, LCR42, LCR43, LCR49, LCR51, LCR56, LCR57, LCR58, LCR59, LCR62, LCR67,
LCR69, LCR73, LCR81, LCR82, LCR83, LCR86, LDA, LEA18, LEA7, LECRKA4.1, LEP, LGT9, LHB1B1, LHB1B2, LHCA4, Lhca5, LHCB4.3, LHT2, LHW, LIL3:2, LINC3, LIP2, LNG1, LOG3, LOH2,
LOJ, LOL1, LON3, LOS2, LOS4, LOX2, LOX4, LP1, LPAT2, LPLAT2, LPPbeta, LPPepsilon1, LRX2, LRX3, LSD1, LSH1, LSH6, LSH9, LSM1A, LSMT-L, LST8-2, LSU3, LTA2, LTL1, LTO1,
LTP12, LTPG1, LUP1, LURE1.3, LURE1.5, LURP1, LYK3, LysoPL2, M17, MAF4, MAF5, MAG2, MAKR3, MAN1, MAN5, MAP65-9, MAPKKK5, MAPR4, MAX2, MBD1, MBD13, MBP2, MBR2, MC3, MC6,
MC7, MC8, MCA2, MCC1, MCCB, MCD1, MCM10, MCM5, MEA, MED10A, MED6, MEE11, MEE12, MEE14, MEE16, MEE23, MEE4, MEE45, MEE51, MEE55, MEE56, MEE57, MEE65, MEF21, MEF7,
MEK1, MES1, MES15, MES17, MES19, MES3, MES9, MET18, MFDX2, MGDC, MGH3, MGP, MGT5, MHX, MIF3, MINE1, MIOX2, MIOX4, MIR156a, MIR156b, MIR157d, MIR158b, MIR160c, MIR162b, MIR166e,
MIR168a, MIR169d, MIR169n, MIR171b, MIR172a, MIR2111a, MIR319b, MIR393a, MIR393b, MIR394a, MIR395c, MIR398a, MIR401, MIR404, MIR405a, MIR414, MIR417, MIR447c, MIR774a, MIR778, MIR822, MIR823, MIR845b, MIR852, MIR865,
MIR867, MIR868, MKK3, MKK9, ML4, ML5, MLO11, MLO14, MLO6, MLP168, MLP28, MLP31, MLP328, MLP329, MLP423, MMD1, mMDH1, MNP, MNS3, MOL1, MORF3, MOS11, MOS2, MPK10, MPK18,
MPL1, MRB1, MRE11, MRH1, MRL7-L, MSBP1, mSFC1, MSI2, MSI3, MSR2, MSRB1, MSRB6, MT2A, MT2B, MT3, MTACP-1, MTM1, MTM2, MTPA1, MTR4, MUB1, MUB4, MUR4, MYA2, MYB1,
MYB10, MYB101, MYB102, MYB104, MYB105, MYB106, MYB119, MYB12, MYB13, MYB16, MYB23, MYB28, MYB305, MYB32, MYB36, MYB39, MYB3R-4, MYB3R2, MYB40, MYB49, MYB53, MYB54, MYB59, MYB6, MYB60,
MYB61, MYB64, MYB65, MYB68, MYB73, MYB80, MYB83, MYB86, MYB90, MYB92, MYB95, MYB98, MYBR1, MYC3, MYC4, NAC004, NAC005, NAC012, NAC016, NAC019, NAC025, NAC027, NAC028, NAC036, NAC046,
NAC050, NAC060, NAC061, NAC066, NAC069, NAC073, NAC075, NAC077, NAC082, NAC084, NAC088, NAC090, NAC094, NAC102, NAC3, NADK1, NADP-ME2, NADP-ME4, NAGS1, NAI1, NAM, NAP12, NAP57, NAS3, NAT8,
NAXT1, NCED3, NCED5, NCED9, NCLPP7, NCRK, NCS1, NDB3, NdhM, NDL2, NDP1, NDPK2, NDPK3, NEK2, NEK3, NET1A, NET1B, NET2B, NF-YA10, NF-YA4, NF-YA6, NF-YA7, NF-YB1, NF-YB5, NF-YB8,
NF-YC5, NFD5, NFU4, NG1, NGA3, NHL12, NHL2, NHL25, NHX2, NHX3, NHX4, NHX5, NIA1, NIA2, NIH, NIK3, NIP1;2, NIP3;1, NIP4;1, NIP7;1, NIT3, NIT4, NLP7, nMAT1, NMD3,
NOGC1, NP1, NP2, NPC1, NPC2, NPC5, NPC6, NPGR1, NPGR2, NPH3, NPH4, NPQ6, NPR1, NPR3, NPSN11, NPU, NPY4, NRAMP1, NRAMP3, NRAMP5, NRAMP6, NRP1, NRPA1, NRPB4, NRPB6A,
NRPB7, NRPB9A, NRPD1B, NRPE7, NRT1.5, NRT1:2, NRT2.2, NRT2.3, NRT2:1, NSF, NSH3, NSH5, NST1, NTF2A, NTMC2T2.1, NTT, NUA, NUB1, NUC, NUC-L1, NUDT11, NUDT17, NUDT21, NUDT24, NUDT3,
NUDT6, NUDT8, NUDX1, NUDX19, NUDX26, NUDX27, NYC1, OASC, OBF5, OCP3, OEP16-3, OEP37, OFP12, OFP16, OFP9, OMR1, OPS, OPT2, OPT7, ORC1A, ORC3, ORG4, ORP1B, ORP1C, ORP1D,
ORP4A, ORP4B, OST1, OTP82, OTP84, OTP85, OVA1, OZS1, P1R1, P5CS2, PAA1, PAB1, PAB5, PAB8, PAC1, PAD4, PAG1, PAM1, PAO2, PAP11, PAP13, PAP16, PAP26, PAP8, PAP9,
PAPP2C, PAPS3, PARP1, PARVUS, PAT1, PBC2, PBF1, PBL1, PCB2, PCK1, PCN, PCNA2, PCR11, PCR2, PD1, PDCB1, PDCB3, PDE135, PDE149, PDE329, PDE331, PDF1, PDF1.4, PDF2.1, PDH-E1 BETA,
PDIL1-2, PDIL1-5, PDK, PDLP1, PDLP4, PDX2, PE11, PEI1, PEN3, PER64, PERK10, PERK11, PERK4, PES2, PEX11D, PEX19-1, PEX22, PEX5, PFA-DSP1, PFA-DSP3, PFA-DSP4, PFK3, PFK4, PFK6, PFS2,
PGI1, PGL1, PGM2, PGN, PGSIP7, PHB, PHB7, PHE1, PHO1, PHO1;H1, PHOS34, PHOT1, Phox2, PHR2, PHS2, PHT1;4, PHT4;3, PHYA, PHYB, PHYC, PHYLLO, PI, PI4K GAMMA 7, PID, PIF3,
PIF7, PIL1, PIL2, PIN5, PIN8, PIP1;4, PIP2;5, PIP3, PIP5K9, PIPK10, PIRL1, PIRL4, PIRL9, PK3, PKL, PKP-BETA1, PLA-I{beta]2, PLA2-DELTA, PLAT1, PLAT2, PLC1, PLC8, PLDBETA1, PLDEPSILON, PLDGAMMA1,
PLDGAMMA3, PLDP2, PLL2, PLMT, PLP1, PLP4, PLP6, PLP9, PLR1, PLT1, PMD1, PME1, PME2, PME44, PME61, PMEI5, PMEPCRA, PMI1, PMSR3, PMT2, PMT6, PNC2, PnsB1, Pnsl5, POB1,
POK, POL, POLA2, POLGAMMA1, POP2, PP2-A12, PP2-A14, PP2-A5, PP2-A9, PP2-B1, PP2-B10, PP2-B11, PP2-B12, PP2-B15, PP2A, PP2A-1, PP2A-2, PP2CA, PP2CG1, PPa2, PPAN, PPC1, PPC2, PPC4, PPD1,
PPI1, PPI2, pPLAIIIbeta, PPR40, PPR596, PPT1, PPX2, PRA1.F4, PRA1.H, PRA7, PRE1, PRE5, PREP2, PRF3, PRK2A, PRK3, PRMT6, PRORP2, PROT2, PRP1, PRP4, PRR3, PRSL1, Prx37, PSAE-2,
PSAF, PSAH-1, PSB28, PSBQ-2, PSBQA, PSBR, PSD, PSD3, PSF1, PSF2, PSK3, PSKR1, PSY1R, PTAC18, PTAC3, PTEN1, PTI1-4, PTL, PUB13, PUB15, PUB19, PUB23, PUB26, PUB9, PUCHI,
PUM15, PUM18, PUM19, PUM25, PUM4, PUM6, PUM8, PUP14, PUP19, PUP2, PUP3, PUP7, PUR5, PUT4, PUX2, PUX3, PYD4, PYL11, PYL13, PYL5, PYL6, QQS, QQT2, QRT1, QRT2,
QRT3, QUA1, QWRF2, RAB28, RAB7A, RABA1c, RABA1d, RABA5b, RABA5E, RABA6a, RABG3d, RABG3E, RAC2, RAC3, RACK1B_AT, RAD23C, RAD4, RAD51B, RAD51C, RAD51D, RALFL10, RALFL13, RALFL31, RALFL34, RALFL4,
RALFL5, RALFL8, RAN1, RANGAP1, RAP, RAP2.2, RAP2.4, RAP2.7, RAP2.9, RAS1, RBCS1A, RBK2, RBL, RBL4, RBP1, RBP47C, RBP47C', RBX1, RCA, RCAR1, RCAR3, RCD1, RCE1, RCI2A, RCY1,
RD19, RD2, RD21A, RD26, RDUF2, RECQ4B, RECQL2, RecQl3, REF4, REF6, REM1, RFC1, RFR1, RGD3, RGE1, RGL3, RGLG2, RGP2, RGTB2, RGXT1, RH8, RHA1A, RHA3A, RHD2, RHD3,
RHF2A, RHS13, RHS14, RHS19, RHS6, RHS8, RIC4, RIC6, RIC7, RIN1, RING, RIP1, RK3, RKF1, RKF2, RKP, RL1, RL6, RLF, RLK, RLK4, RLM1, RLM3, RLP14, RLP22,
RLP31, RLP35, RLP37, RLP38, RLP39, RLP4, RLP40, RLP47, RLP54, RLP9, RNR1, RNS1, RNS2, ROC2, ROC5, ROF1, ROPGAP3, ROPGEF1, ROPGEF10, ROPGEF11, ROPGEF9, RP2, RPA1A, RPA2, RPF2,
RPL, RPL16B, RPL18, RPL23AB, RPN12b, RPN13, RPS10B, rps15ae, RPS4, RPS6, RR17, RR19, RR21, RR23, RR5, RRF, RRG, RRS1, RSH3, RSH4, RSL2, RSR4, RSZ22, RTFL1, RTFL10,
RTFL12, RTFL18, RTFL19, RTFL5, RTNLB13, RUL1, RUP2, RUS2, RVE1, RWA1, RWA4, RXW8, SAB, SAC51, SAE1A, SAE2, SAG18, SAH7, SAHH2, SAMTL, SAP130a, SAP7, SAR1, SAT32, SAUR15,
SAUR22, SAUR23, SAUR29, SAUR36, SAUR9, SBE2.1, SBP1, SBPASE, SBT4.13, SCA3, SCAB1, SCAR2, SCL5, SCPL15, SCPL19, scpl20, scpl21, scpl30, scpl31, scpl41, scpl44, SCPL45, scpl48, SCR, SCRL10,
SCRL13, SCRL14, SCRL16, SCRL18, SCRL24, SCRL6, SDD1, SDE5, SDG20, SDG35, SDH2-3, SDN1, SDP6, SDS, SEC, SEC14, SEC3A, SECA2, SEN1, SEOR1, SEP2, SEP3, SEP4, SERAT2;1, SERK1,
SERK2, SERPIN1, SESA2, SESA4, SESA5, SEX1, SEX4, SFGH, SFH3, SFR6, SGF29b, SGR9, SGS3, SGT1B, SHB1, SHL1, SHM1, SHP1, SHP2, SHR, SHW1, SIGE, SIM, SINAT2, SIP1,
SIP1;2, SIP1A, SIRANBP, SK1, SK10, SK21, SK4, SK41, SKD1, SKIP2, SKIP4, SKP2A, SKP2B, SKS1, sks11, sks12, sks14, sks16, sks4, SKS6, SKU5, SLAH1, SLAH3, SLAH4, SLK1,
SLOMO, SLP3, SMB, smB, SMC6A, SMG7, SNAP33, SNC1, SNF7.2, SNL2, SNL5, SNL6, SnRK1.3, SNRK2.2, SNRK2.4, SNRNP-G, SOB3, SOB5, SOM, SP1L1, SP1L2, SP1L4, SPC98, SPCH, SPD1,
SPI, SPL10, SPL14, SPL15, SPL2, SPO11-2, SPP1, SPPL2, SPR1, SPX1, SPX3, SPY, SQD1, SQD2, SQP1, SQP2, SQS2, SR1, SR45, SRC2, SRF7, SRF8, SRO4, SRO5, SRS3,
SRS5, SRS7, SS3, SS4, SSI2, SSN2, SSP4, STI, STIPL1, STK, STM, STOMAGEN, STP1, STP12, STP2, STP9, SUC2, SULTR1;2, SULTR1;3, SULTR3;2, SUMM2, SUR1, SURF1, SUS5, SUVH1,
SUVH2, SUVH3, SUVH6, SUVH7, SUVH9, SUVR5, SVR1, SWEET10, SWEET16, SWEET3, SWEETIE, SYCO ARATH, SYN4, SYNC1, SYP112, SYP122, SYP124, SYP23, SYP32, SYP41, SYTA, SZF1, TAA1, TAC1, TAF5,
TAFII21, TAO1, TAS1C, TAS3, TASIR-ARF, TAT7, TBL10, TBL15, TBL18, TBL19, TBL22, TBL24, TBL27, TBL32, TBL33, TBL34, TBL37, TBL38, TBL43, TBL45, TBL5, TBL6, TBL9, TBP1, TCH2,
TCL1, TCP2, TCP20, TCP24, TCP3, TCP8, TCTP, TDP1, TDT, TDX, TED6, TET12, TET3, TFL2, TGA3, TGA9, TGG2, TH7, THAS1, THE1, THH1, THI1, THO5, THO7, TIC110,
Tic20-IV, TIC40, TIL, TIM10, TIM44-2, TIM50, TINY2, TIP1, TIP4;1, TK1b, TKI1, TLL1, TLP1, TLP10, TLP11, TMAC2, TMK1, TMN1, TMN6, TMN7, TMO6, TMT1, TMT2, TOC159, TOC64-III,
TOC75-III, TOE2, TOM20-4, TOM2A, TOP1ALPHA, TOP6B, TOPII, TOPP3, TOPP4, TOPP5, TOPP9, TOR, TPI, TPK1, TPPE, TPR1, TPS03, TPS04, TPS11, TPS14, TPS3, TPS4, TPS5, TRB3, TRE1,
TRFL1, TRFL10, TRFL4, TRI, TRM13, TRM15, TRM21, TRM22, TRM26, TRM27, TRM3, TRM30, TRM34, TRM4, TRN1, TRO, TRP1, TRX z, TS1, TSB2, TSF, TT5, TTN1, TTN10, TUA2,
TUA4, TUA6, TUB2, Tudor2, TZP, U1.5, U11/U12-31K, U2.2, U49.1, UAP56a, UBA 2, UBC19, UBC20, UBC30, UBC34, UBC4, UBP12, UBP14, UBP15, UBP18, UBP1A, UBP1B, UBP23, UBP25, UBP26,
UBP4, UBP6, UBQ10, UBQ3, UCC2, UCL1, UCNL, UGD1, UGD2, UGE1, UGP1, UGT71C2, UGT71C5, UGT72B3, UGT72E1, UGT72E3, UGT73B3, UGT73C6, UGT75B1, UGT76B1, UGT76C2, UGT76D1, UGT78D1, UGT78D2, UGT80B1,
UGT88A1, ULI3, ULP1D, UMAMIT1, UMAMIT14, UMAMIT15, UMAMIT16-psi, UMAMIT20, UMAMIT22, UMAMIT25, UMAMIT28, UMAMIT33, UMAMIT36, UMAMIT38, UMAMIT41, UMAMIT45, UMAMIT7, UNE12, UNE16, UNE17, UNE5, UNE9, UP6, UPL5, UPL7,
UPS5, URE, URH1, USP, UTR1, UTR6, UTr7, UXS1, VAB3, VAL3, VAMP711, VAMP724, VAMP728, VAR1, VAR3, VCL1, VDAC1, VDAC2, VDD, VEL3, VFB1, VGD1, VHA-A3, VIIIA, VIK,
VIP4, VLN2, VLN3, VLN4, VLN5, VP2, VPS2.2, VPS28-2, VPS46.2, VPS54, VPS60.2, VPS9B, VSP2, WAG1, WAK2, WAKL1, WAVE2, WDL1, WEB1, WEE1, WHY3, WIH1, WIH2, WIN2, WNK2,
WNK5, WNK6, WNK8, WOL, WOX12, WOX8, WR3, WRI1, WRKY14, WRKY15, WRKY18, WRKY2, WRKY20, WRKY21, WRKY24, WRKY28, WRKY29, WRKY3, WRKY30, WRKY38, WRKY39, WRKY42, WRKY46, WRKY47, WRKY50,
WRKY54, WRKY56, WRKY57, WRKY59, WRKY6, WRKY61, WRKY64, WRKY67, WRKY70, WRKY72, WSIP2, WTF1, WUS, XBAT34, XCP2, XGD1, XIB, XIE, XIG, XK-1, XLG2, XPB1, XPB2, XPO1B, XRCC4,
XRN2, XTH12, XTH16, XTH26, XTH28, XTH29, XTH4, XTH5, XTH7, XTH8, XYP1, YCF37, YLMG1-1, YLS5, YSL4, YSL5, YUC10, YUC11, YUC3, YUC5, YUC8, YUC9, ZAP1, ZCF37, ZDS,
ZF1, ZF14, ZF2, ZFN2, ZFN3, ZFP3, ZFP4, ZFP6, ZFP7, ZIP11, ZIP5, ZIP9, ZML1, ZPR4, ZW18, ZW9

Regulon: AT5G60130 binding targets
Family: ABI3VP1
Product: AP2/B3-like transcriptional factor family protein
GEO sample: GSM1925005
